TG(20:3(5Z,8Z,11Z)/22:0/20:3n6)
Homo sapiens, Harmonizome dataset HMDB Metabolites of Enzymes

Link: http://www.hmdb.ca/metabolites/HMDB50965
Set type: metabolite
Association: protein-metabolite associations by manual literature curation
Measurement: association by literature curation

Genes (34):
- APOA4 (apolipoprotein A4)
- MOGAT3 (monoacylglycerol O-acyltransferase 3)
- MTTP (microsomal triglyceride transfer protein)
- CETP (cholesteryl ester transfer protein)
- DGAT1 (diacylglycerol O-acyltransferase 1)
- LIPE (lipase E, hormone sensitive type)
- DGAT2 (diacylglycerol O-acyltransferase 2)
- PNLIPRP1 (pancreatic lipase related protein 1)
- CD36 (CD36 molecule (CD36 blood group))
- LIPG (lipase G, endothelial type)
- CPT1A (carnitine palmitoyltransferase 1A)
- CEL (carboxyl ester lipase)
- LPL (lipoprotein lipase)
- PNLIPRP2 (pancreatic lipase related protein 2 (gene/pseudogene))
- PNLIP (pancreatic lipase)
- APOA5 (apolipoprotein A5)
- PLB1 (phospholipase B1)
- SLC27A1 (solute carrier family 27 member 1)
- P4HB (prolyl 4-hydroxylase subunit beta)
- APOE (apolipoprotein E)
- APOB (apolipoprotein B)
- APOA1 (apolipoprotein A1)
- LIPA (lipase A, lysosomal acid type)
- CES1 (carboxylesterase 1)
- MOGAT1 (monoacylglycerol O-acyltransferase 1)
- PNPLA4 (patatin like domain 4, phospholipase and triacylglycerol lipase)
- MGLL (monoglyceride lipase)
- CPT1B (carnitine palmitoyltransferase 1B)
- LIPF (lipase F, gastric type)
- PNPLA3 (patatin like domain 3, 1-acylglycerol-3-phosphate O-acyltransferase)
- LIPC (lipase C, hepatic type)
- APOC3 (apolipoprotein C3)
- CPT2 (carnitine palmitoyltransferase 2)
- MOGAT2 (monoacylglycerol O-acyltransferase 2)
